microRNA: cfa-miR-147
Species: Canis lupus familiaris
Database: miRDB v6.0
Method: targets predicted by MirTarget, scored from 50 to 100; a score above 80 is most likely real

Predicted targets, score 80 to 90 (1):
CIBAR2

Predicted targets, score 90 to 100 (1):
- COXFA4 (cytochrome c oxidase associated subunit FA4)
